# Breast MCF-7 BTO:0000093 P003818

Organism: Homo sapiens
Source: Enrichr library ProteomicsDB 2020
Set type: proteins with high abundance in a cell line or tissue by mass spectrometry
Resource: https://www.proteomicsdb.org/

Genes (518):
ABAT, ABHD11, ACAA2, ACO2, ACSF3, ACSS3, ADAT1, ADPGK, AHDC1, AIFM1, ALDH4A1, ALDH6A1, ALDH7A1, ALDOA, ALG13, ALKBH2, ALKBH4, ANP32A, ANP32B, ANP32E, ANXA9, AP1AR, AP1M2, AP5S1, APMAP,
APPBP2, APRT, ARB2A, ARFIP2, ARHGAP39, ARK2N, ARMC10, ARRDC1, ATP2B3, ATP5F1A, ATP5F1B, ATP5MG, ATP5PO, ATPAF2, BAG3, BARD1, BCAM, BCAP31, BCAT2, BCKDHA, BCL2L12, BCOR, BDH1, BNIP1, BNIP3,
BNIP3L, BOLA1, BPHL, BRD2, BRIP1, C5orf15, C6orf47, C8orf82, CA12, CACYBP, CAMLG, CANT1, CANX, CASZ1, CBFA2T2, CCDC47, CCDC97, CD276, CDK4, CDT1, CENPS, CERS2, CGREF1, CHCHD1, CHCHD5,
CHST14, CHTF8, CISD3, CKMT1B, CLMN, CLN6, CLPB, CLPTM1, CLPX, CMC1, CMC2, CNNM4, COG1, COG2, COMMD5, COQ3, COQ6, COQ7, CORO1B, COX5A, COX5B, COX6C, CPNE3, CPT1A, CRABP2,
CRADD, CREG1, CROT, CS, CSPP1, CTBP1, CTBP2, CTNNA1, CTNNA2, CUX1, CYB561, CYB5R1, CYC1, D2HGDH, DARS2, DCXR, DDOST, DDX59, DDX6, DECR2, DERL1, DHODH, DHRS13, DHRS2, DHTKD1,
DLD, DNAJC15, DNLZ, DSG1, DTWD1, DYM, EARS2, EBAG9, ECH1, ECHS1, ECI1, EDEM3, EEF1A2, EIF4A1, ELMOD2, EMC3, EMC8, EPC1, ERF, ESRP2, ETFA, ETFB, EVI5, EXD2, FAAP100,
FAF2, FAHD1, FAM3A, FAR1, FBP1, FBXO11, FBXO21, FCER1G, FEN1, FHIP2B, FIS1, FKBP4, FKBP8, FLCN, FLG2, FOXA1, FOXJ2, GALNT5, GALNT6, GAMT, GANAB, GATA3, GCC1, GDPD3, GET3,
GFRA1, GLRX2, GLT8D1, GNAS, GNPNAT1, GOLGA1, GOLGA5, GORASP1, GOT2, GRHL2, GRPEL1, GSTZ1, GTF2H4, GTF2I, GTF2IRD1, HACL2, HADH, HAX1, HDHD3, HEATR6, HGFAC, HID1, HMGB2, HMGB3, HOOK2,
HPDL, HRAS, HRNR, HSCB, HSD17B4, HSPA9, HSPB1, HSPB8, HSPD1, IDH2, IGSF3, INPP4B, ISCA1, ISCA2, ISOC1, ISOC2, ITGB8, KCTD15, KDELR2, KDM6A, KIAA1191, KRT1, KRT10, KRT18, KRT19,
KRT2, KRT8, KRT9, KRTCAP2, L2HGDH, LARP6, LATS1, LEMD3, LETM1, LIN7A, LMTK2, LPIN3, LRPPRC, LRRC1, LSG1, LYRM4, LYST, MACROD1, MAN1A2, MANBAL, MANSC1, MAPK13, MAPT, MARCHF5, MAVS,
MAZ, MBLAC2, MCCC2, MCM4, MCM7, MDH2, MEPCE, MEST, MGAT4B, MIMS2, MMAB, MMGT1, MMUT, MORC2, MPC1, MPP7, MPV17L2, MREG, MT-CO2, MTCH2, MTG1, MTHFD1, MUL1, NAGLU, NAXE,
NDEL1, NDUFA11, NDUFAF6, NDUFB9, NDUFS2, NDUFS3, NDUFS6, NEFM, NELFCD, NFS1, NHERF1, NOL3, NPEPL1, NPEPPS, NR2C2AP, NRAS, NTAQ1, NUBPL, NUCB1, NUDT12, NUDT21, NUDT8, ODR4, OPA1, ORMDL2,
OVCA2, OXNAD1, PACSIN1, PACSIN3, PAK4, PAM16, PARD6B, PARP16, PAXIP1, PC, PCYOX1, PCYOX1L, PDF, PDSS1, PDSS2, PDYN, PEX11B, PEX13, PHF12, PHF21A, PHYKPL, PIAS4, PLXNA2, PMPCA, PMPCB,
PNMA2, POGK, POLDIP2, POLE2, POLI, POR, PPA2, PPDPF, PPIF, PPM1E, PPP1R13B, PPP4R3A, PRDX2, PRMT6, PSENEN, PSMC3IP, PSPC1, PTBP1, PTCD1, PTPMT1, PTPRF, PTRH2, PUS7, PXMP4, RAB13,
RAB14, RAB21, RAB25, RAB39A, RAB3D, RAB5A, RAB5B, RAB5C, RAB6A, RAB7A, RABAC1, RABIF, RAD23B, RAD51C, RAP2C, RAVER1, RBM23, RCC1, REEP5, REST, RFXANK, RGL2, RHOB, RHOT2, RMDN1,
RMND1, RNASEH1, RNF185, RNF5, RPS6KB1, RTN2, RUFY2, RUVBL1, RUVBL2, RXRA, SAC3D1, SAR1B, SCIN, SCML2, SCRIB, SDHAF2, SEMA4C, SENP6, SEPTIN8, SERPINH1, SEZ6L2, SFPQ, SFT2D3, SFXN1, SIK2,
SIL1, SLC25A10, SLC25A11, SLC25A13, SLC25A15, SLC25A29, SLC25A3, SLC25A32, SLC25A36, SLC25A40, SLC27A3, SLC35F3, SLC37A4, SLC39A1, SLC3A2, SLC7A5, SLIRP, SNAPC4, SNX27, SPA17, SPTBN2, SPTLC1, SPTLC2, SREBF2, SRPRB,
SSH3, STARD13, STK11IP, STX6, STYX, SULT2B1, SUOX, SYNGR2, SYPL1, SYTL2, TAB3, TACO1, TACSTD2, TANC2, TARS2, TATDN1, TBL2, TBX3, TCEA3, TCF25, TDRKH, THEM6, THNSL1, TIMELESS, TIMM9,
TIMMDC1, TMCO6, TMED1, TMED3, TMED7, TMED9, TMEM102, TMEM14C, TMEM205, TMEM65, TMPO, TMTC3, TMX1, TNRC18, TNRC6C, TOMM40, TOX4, TPCN1, TPI1, TRAP1, TRERF1, TRIM28, TRIM3, TRIM33, TRMU,
TRPS1, TRUB1, TSEN34, TSEN54, TSFM, TTC21B, TUFM, TUSC3, TXNDC15, TXNDC5, TXNRD2, U2AF1, UBE2T, UBL3, UBP1, UFSP2, UNG, UQCC6, UQCRC1, UQCRC2, USP32, USP40, USP8, VAPB, VMA21,
VMA22, WDR20, WRNIP1, WWOX, XPNPEP3, XRCC6, XXYLT1, YIF1A, ZBTB10, ZBTB2, ZER1, ZHX2, ZHX3, ZNF217, ZNF24, ZNF316, ZNF511, ZNF579
